body fluid secretion
Homo sapiens, Harmonizome dataset GO Biological Process Annotations 2023

The controlled release of a fluid by a cell or tissue in an animal. (Gene Ontology, GO_0007589)

Link: http://amigo.geneontology.org/amigo/term/GO_0007589
Set type: biological process
Association: gene-biological process associations from curated gene annotations
Measurement: association by literature curation

Genes (14):
- CSN2 (casein beta)
- CSN3 (casein kappa)
- NPPB (natriuretic peptide B)
- VEGFA (vascular endothelial growth factor A)
- ZBTB7B (zinc finger and BTB domain containing 7B)
- GPAT4 (glycerol-3-phosphate acyltransferase 4)
- NPR1 (natriuretic peptide receptor 1)
- OXTR (oxytocin receptor)
- APLN (apelin)
- ERBB4 (erb-b2 receptor tyrosine kinase 4)
- SLC22A2 (solute carrier family 22 member 2)
- FOXB1 (forkhead box B1)
- VIP (vasoactive intestinal peptide)
- GUCA1B (guanylate cyclase activator 1B)
